GO term: otolith mineralization
Species: Homo sapiens
Database: Gene Ontology annotations
Description: The precipitation of specific crystal forms of calcium carbonate with extracellular matrix proteins in the otolith organs of the vertebrate inner ear.
Identifier: GO:0045299
Parent terms: is a biomineral tissue development; is a animal gross anatomical part developmental process; part of otolith development
Child terms with annotated genes: otolith mineralization completed early in development (1)
Aspect: biological process
Evidence codes: IBA biological aspect of ancestor; IEA electronic annotation; ISS sequence or structural similarity

Genes annotated directly (3):
- OTOP1 (otopetrin 1): involved in, IBA
- OTOL1 (otolin 1): involved in, ISS; IEA
- OC90 (otoconin 90): involved in, ISS; IEA

Further genes annotated to more specific terms (1):
- ATG4B (autophagy related 4B cysteine peptidase)
